EFNA2 (Homo sapiens): relations recorded in curated interaction databases

EFNA2 interacts with ADAM10 (BioGRID/HPRD) [PMID 10958785]; ADGRG1 (BioGRID) [PMID 33961781]; AGPAT1 (BioGRID) [PMID 33961781]; ALG11 (BioGRID) [PMID 33961781]; ATP1A3 (BioGRID) [PMID 33961781]; AURKB (BioGRID) [PMID 33961781]; BAP1 (BioGRID) [PMID 20805357]; C1QL1 (BioGRID) [PMID 33961781]; C1QL4 (BioGRID) [PMID 33961781]; CHID1 (BioGRID) [PMID 33961781]; CHRNA5 (BioGRID) [PMID 33961781]; CLP1 (BioGRID) [PMID 33961781]; CNNM3 (BioGRID) [PMID 33961781]; CRELD2 (BioGRID) [PMID 33961781]; DHFR2 (BioGRID) [PMID 33961781]; DSTYK (BioGRID) [PMID 33961781]; ENDOG (BioGRID) [PMID 33961781]; ENTPD6 (BioGRID) [PMID 33961781]; EPHA2 (HPRD) [PMID 8755474]; EPHA3 (HPRD) [PMID 9751130]; EPHA4 (IntAct/DIP) [PMID 19836338]; EPHA5 (HPRD) [PMID 10531456]; EPHA7 (BioGRID) [PMID 10366629]; FAS (BioGRID) [PMID 33961781]; FKBP14 (BioGRID) [PMID 33961781].
EFNA2 interacts with FKBP7 (BioGRID) [PMID 33961781]; GANAB (BioGRID) [PMID 33961781]; GDF11 (BioGRID) [PMID 33961781]; GPR107 (BioGRID) [PMID 33961781]; GPX8 (BioGRID) [PMID 33961781]; GXYLT1 (BioGRID) [PMID 33961781]; JAG2 (BioGRID) [PMID 33961781]; LPCAT2 (BioGRID) [PMID 33961781]; METRNL (BioGRID) [PMID 33961781]; METTL13 (BioGRID) [PMID 33961781]; MGST3 (BioGRID) [PMID 33961781]; MISP (BioGRID) [PMID 33961781]; MOCS3 (BioGRID) [PMID 33961781]; MYO19 (BioGRID) [PMID 33961781]; NEU1 (BioGRID) [PMID 33961781]; NEU3 (BioGRID) [PMID 33961781]; NGLY1 (BioGRID) [PMID 33961781]; NOMO1 (BioGRID) [PMID 33961781]; NPTX1 (BioGRID) [PMID 33961781]; NXPH4 (BioGRID) [PMID 33961781]; OAF (BioGRID) [PMID 33961781]; PCSK6 (BioGRID) [PMID 33961781]; PDF (BioGRID) [PMID 33961781]; PLXNA1 (BioGRID) [PMID 33961781]; POGLUT2 (BioGRID) [PMID 33961781].
EFNA2 interacts with PRSS8 (BioGRID) [PMID 33961781]; PVR (BioGRID) [PMID 33961781]; RDH14 (BioGRID) [PMID 33961781]; RHOBTB3 (BioGRID) [PMID 33961781]; RHOT2 (BioGRID) [PMID 33961781]; RPP30 (BioGRID) [PMID 33961781]; SFXN3 (BioGRID) [PMID 33961781]; SLC25A13 (BioGRID) [PMID 33961781]; SLC38A10 (BioGRID) [PMID 33961781]; TMEM126A (BioGRID) [PMID 33961781]; TMEM132A (BioGRID) [PMID 33961781]; TOP3B (BioGRID) [PMID 35748872]; TUBA1A (BioGRID) [PMID 33961781]; TUBB (BioGRID) [PMID 33961781]; TUBB1 (BioGRID) [PMID 33961781]; TUBB3 (BioGRID) [PMID 33961781]; TUBB4A (BioGRID) [PMID 33961781]; VEGFB (BioGRID) [PMID 33961781]; XRCC1 (BioGRID) [PMID 33961781]; ZHX1 (BioGRID) [PMID 12659632]; ZNG1C (BioGRID) [PMID 33961781].